Organism: Homo sapiens
Source: Harmonizome dataset DisGeNET Gene-Disease Associations
Set type: disease
Association: gene-disease associations curated from genetic association studies
Measurement: genetic association by data aggregation from genome-wide association and other genetic association studies

Genes (781):
ABCB1, ABCC1, ABCC3, ABCC8, ABCG2, ABR, ACHE, ACKR3, ACP3, ACTB, ADAM8, ADGRB1, ADRA1A, ADRA2B, AFM, AHR, AHSA1, AIMP2, AKAP12, AKT1, ALK, ALOX5, ALX4, APC, APEX1,
APOE, APRT, AQP6, AR, ARHGAP24, ARHGAP36, ARL13B, ARR3, ASCL1, ASMT, ASPG, ASPH, ASPM, ASS1, ATF5, ATG16L1, ATM, ATOH1, ATP7A, ATRX, AURKA, AURKB, AXIN1, AXIN2, BAG3,
BARHL1, BAX, BCAT1, BCL2, BCOR, BCR, BDNF, BECN1, BIRC2, BIRC5, BMI1, BMP2, BOC, BRAF, BRCA1, BRCA2, BRD2, BRD3, BRD4, BRPF1, BRS3, BTG2, BTG3, BTRC, C3,
C3AR1, CADM1, CALB1, CAMK1, CASP3, CASP8, CASP9, CASR, CCDC6, CCL2, CCM2, CCN2, CCNB1, CCND1, CCND2, CCNE1, CCR2, CD163, CD1D, CD24, CD274, CD276, CD99, CDC25A, CDCA7,
CDCA7L, CDH1, CDH2, CDH5, CDK1, CDK16, CDK2, CDK2AP2, CDK4, CDK5, CDK6, CDK9, CDKN1B, CDKN2A, CDKN2B, CDKN2C, CDKN2D, CHD7, CHEK1, CHPT1, CHRM2, CIB1, CIC, CILK1, CIZ1,
CLDN11, COL18A1, COL1A2, COL9A1, COL9A2, COL9A3, COMMD3-BMI1, COMP, CRABP2, CREBBP, CREBZF, CRH, CRISP2, CRK, CRMP1, CRX, CSF1R, CSF2, CSF3, CSNK1A1, CTNNB1, CTNNBIP1, CTSB, CUX1, CXADR,
CXCL12, CXCR4, CXCR6, CYP1A1, CYP1B1, CYP2B6, CYP3A5, DAB2IP, DAG1, DAPK1, DCDC2, DCTN6, DCX, DDX31, DDX3X, DDX42, DHDDS, DHFR, DIS3L, DKK1, DKK3, DLC1, DLEC1, DMBT1, DMBX1,
DNAJC15, DNER, DNMT1, DNMT3A, DNMT3B, DRD4, DTL, DVL2, DYNLL1, E2F1, EBF3, EDNRA, EEF1D, EEF2K, EFNA3, EFNA5, EFNB1, EFS, EGF, EGFR, EHMT1, EIF4A2, EIF4E, EIF4E3, EIF4EBP1,
EIF4G1, EIF5A2, ELAVL1, ELAVL2, EN2, EP300, EPAS1, EPHA1, EPHA3, EPHA7, EPHB1, EPHB2, EPHX1, EPOR, ERBB2, ERBB4, ESR1, ESR2, ESRRB, EYA1, EZH2, EZR, F2R, F2RL3, F3,
F9, FABP4, FAP, FAS, FASLG, FAT1, FBN2, FBXW7, FECH, FGF2, FGF6, FGFR1, FHIT, FLI1, FOLR1, FOXG1, FOXM1, FOXR2, FOXS1, FRZB, FSTL5, FUT4, FZD1, FZD2, FZR1,
GAB1, GABRA5, GAST, GCN1, GDI2, GFAP, GFI1, GFI1B, GJA1, GJB2, GLI1, GLI2, GLI3, GNAS, GNL3, GNRH1, GORASP1, GPC3, GPR137, GPR161, GPR37L1, GPR42, GPR68, GRAP2, GRB2,
GRHL3, GRIA1, GRK2, GRK5, GRK6, GRM4, GRPR, GSK3B, GSN, GSR, GSTK1, GSTM1, GSTM2, GSTP1, GSTT1, GYS2, H2AX, H3-3A, H3-3B, H3C1, H3C10, H3C11, H3C12, H3C2, H3C3,
H3C4, H3C6, H3C7, H3C8, HAND1, HCLS1, HDAC1, HDAC5, HDAC9, HELLS, HES1, HEY2, HGF, HHIP, HIC1, HIF1A, HK2, HLA-A, HMGA1, HMGB1, HMOX1, HNF4A, HOXA10, HOXA5, HOXB4,
HPGDS, HPSE, HSP90AA1, HUWE1, IDH1, IDH2, IDO1, IDUA, IFI27, IFNB1, IFNG, IGF1, IGF1R, IGF2, IGFBP2, IGFBP3, IL13, IL17A, IL23A, IL2RB, IL4, IL6, IL6ST, INPP5E, INSM1,
IRF1, IRF2, IRS1, IRS2, ITGA2, ITGA5, ITGA9, ITGAV, ITGB1, JAG1, JAG2, JAK2, KAT2B, KAT6A, KAT8, KBTBD4, KCNA1, KCNH5, KCTD11, KCTD15, KCTD21, KCTD6, KDM1A, KDM4B, KDM4C,
KDM6A, KDM6B, KDR, KHDRBS3, KHSRP, KIF14, KIF1B, KIF22, KIF3A, KIT, KLF4, KMT2B, KMT2C, KMT2D, KMT5A, L1TD1, L3MBTL2, L3MBTL3, LAMC2, LAMTOR2, LASP1, LAT, LDHA, LDHB, LHX1,
LIF, LIFR, LIG4, LIN28A, LIN28B, LPAR2, LRP1, LRPPRC, LYAR, MAD1L1, MAP1LC3B, MAP2, MAP2K1, MAP2K2, MAP2K5, MAP2K7, MAP3K1, MAP3K2, MAP3K20, MAP3K3, MAP3K8, MAP4K1, MAP4K4, MAPK1, MAPK14,
MAPK3, MAPK7, MAPK8, MARCKSL1, MARK2, MBD2, MCL1, MCM10, MCM2, MCM3, MCM4, MCM7, MDK, MDM2, MDM4, MED27, MEF2A, MEIS1, MELK, MET, METAP2, MFAP1, MGMT, MKNK1, MKNK2,
MLH1, MMP14, MMP15, MMP2, MMP9, MMUT, MNT, MPEG1, MPL, MSH2, MSH3, MSH6, MSI1, MT-CO2, MTA1, MTOR, MTSS1, MVP, MXD1, MXD3, MXI1, MYB, MYC, MYCL, MYCN,
MYO18B, NBN, NES, NEURL1, NEUROD1, NEUROD2, NEUROG1, NEUROG2, NF2, NFKBIA, NGF, NGFR, NHLH1, NLRP2, NNAT, NOS1, NOS2, NOTCH1, NOTCH2, NPR3, NR1I2, NR1I3, NR4A1, NRAS, NRG1,
NRL, NRP1, NRP2, NT5E, NTF3, NTN1, NTRK1, NTRK2, NTRK3, NUDT6, OLIG2, OTX1, OTX2, OVCA2, PACC1, PAFAH1B1, PALB2, PARP1, PAWR, PAX3, PAX5, PAX6, PCDH10, PCGF2, PCNA,
PCYT1A, PDCD4, PDGFB, PDGFC, PDGFD, PDGFRA, PDGFRB, PDIK1L, PECAM1, PHF5A, PHOX2B, PIAS3, PID1, PIK3CA, PIK3CB, PIK3CD, PIK3CG, PIN1, PINX1, PKM, PLAU, PLEC, PLK1, PLK4, PMP22,
PMS2, PNMT, POLB, POLD1, POLD3, POLDIP2, POMGNT1, POU4F1, POU5F1, PPARA, PPARD, PPARG, PPM1D, PPP1R15A, PRAME, PRDM2, PRDX1, PRDX3, PRKAR1A, PRL, PRMT5, PROM1, PRSS55, PRUNE1, PSCA,
PSIP1, PSMB1, PSMB6, PSMD9, PTCH1, PTCH2, PTEN, PTGDS, PTGS2, PTK2B, PTPA, PTPN11, PTPRA, PTTG1, PVR, RAC1, RAD51, RAF1, RALBP1, RALGDS, RASGRP3, RASSF1, RBP2, RBPJ, RELA,
REN, REST, RET, RFX1, RICTOR, RIOX1, RIOX2, RITA1, RNF19A, RNF8, ROBO1, ROR2, RPH3AL, RPL30, RPP14, RPS20, RPS27, RPS6KB1, RPSA, RRM1, S100A1, S100A10, S100A2, S100A4, S100A6,
S100A9, S100B, SAGE1, SCARB1, SCG5, SCML2, SCN8A, SDC1, SERPINE1, SERPINF1, SESN2, SET, SF3B2, SF3B6, SFRP1, SFRP2, SGK1, SH3GL1, SHH, SIGLEC7, SIRT1, SKA3, SKP2, SLC12A3, SLC16A1,
SLC1A2, SLC25A16, SLC52A2, SLC5A5, SLC7A5, SLC8A1, SLCO6A1, SLIT2, SMAD3, SMARCA4, SMARCB1, SMN1, SMN2, SMO, SMS, SMYD4, SNAI1, SNAP25, SNCA, SNCB, SNED1, SOCS1, SOCS3, SOCS6, SON,
SOX11, SOX2, SOX4, SOX9, SPARC, SPG7, SPINT2, SPOPL, SPP1, SPZ1, SRC, SSR1, SSR2, SST, SSTR2, SSTR4, STAT3, STMN1, STRADA, SUB1, SUFU, SULT1E1, SUN2, SYP, SYT1,
TAFAZZIN, TAS2R38, TBC1D9, TCF3, TCF4, TCF7L2, TCL1A, TCL1B, TDG, TEAD4, TERT, TESC, TF, TFRC, TGFB2, TGIF2, THBS1, THBS2, TICAM2, TIMP3, TMED7, TMED7-TICAM2, TMEM200A, TNC, TNF,
TNFRSF10A, TNFRSF1B, TNFSF10, TNKS, TNPO1, TNR, TOP1, TOP2A, TOP2B, TP53, TP53BP1, TP73, TPM3, TREH, TRIM13, TRIM32, TRIM59, TRPC4, TSC1, TSC2, TSC22D1, TTK, TTR, TUBB3, TWSG1,
TYMS, UBE2J1, UHRF1, UNC5B, USP37, USP7, VAV1, VCAN, VEGFA, VIM, VIP, VSNL1, WDR11, WEE1, WLS, WNK1, WNK4, WNT1, WNT5A, WRN, WT1, XRCC1, YAP1, ZBTB18, ZFAND5,
ZIC1, ZIC2, ZMYM3, ZNF331, ZNF521, ZNRD2

Gene set: Medulloblastoma
A malignant neoplasm that may be classified either as a glioma or as a primitive neuroectodermal tumor of childhood (see NEUROECTODERMAL TUMOR, PRIMITIVE). The tumor occurs most frequently in the first decade of life with the most typical location being the cerebellar vermis. Histologic features include a high degree of cellularity, frequent mitotic figures, and a tendency for the cells to organize into sheets or form rosettes. Medulloblastoma have a high propensity to spread throughout the craniospinal intradural axis. (From DeVita et al., Cancer: Principles and Practice of Oncology, 5th ed, pp2060-1). A malignant, invasive embryonal neoplasm arising from the cerebellum. It occurs predominantly in children and has the tendency to metastasize via the cerebrospinal fluid pathways. Signs and symptoms include truncal ataxia, disturbed gait, lethargy, headache, and vomiting. There are four histologic variants: classic medulloblastoma, desmoplastic medulloblastoma, large cell medulloblastoma, and medulloblastoma with extensive nodularity and advanced neuronal differentiation. (from NCI Thesuarus) (Experimental Factor Ontology, EFO_0002939)
Link: https://www.disgenet.org/browser/0/1/0/C1334970
